# mitochondrial RNA metabolic process

Organism: Macaca mulatta
Source: Gene Ontology annotations
Aspect: biological process
Evidence codes: IEA electronic annotation

The chemical reactions and pathways involving RNA transcribed from the mitochondrial genome and occurring in the mitochondrion.

Genes annotated directly (2):
- FASTKD1 (FAST kinase domains 1): involved in, IEA
- MYG1 (MYG1 exonuclease): involved in, IEA

Further genes annotated to more specific terms (43):
AARS2, ANGEL1, ANGEL2, C1QBP, CDK5RAP1, DARS2, EARS2, ELAC2, FASTK, FASTKD2, FASTKD3, FASTKD4, FASTKD5, FOXO3, GTPBP3, HSD17B10, LOC718712, LRPPRC, MTERF1, MTERF2, MTO1, MTPAP, PDE12, PNPT1, POLRMT,
PRORP, REXO2, RPUSD4, SLIRP, SUPV3L1, TEFM, TFAM, TFB1M, TFB2M, TRIT1, TRMT10C, TRMT5, TRMT61B, TRMU, TRNT1, TRUB2, TWNK, YARS2

Identifier: GO:0000959
Parent terms: is a RNA metabolic process
Child terms with annotated genes: mitochondrial RNA catabolic process (5); mitochondrial RNA processing (27); mitochondrial transcription (9); transcription initiation at mitochondrial promoter (4); transcription elongation by mitochondrial RNA polymerase (1); termination of mitochondrial transcription (2); tRNA aminoacylation for mitochondrial protein translation (4); mitochondrial mRNA processing (2); mitochondrial tRNA processing (14); mitochondrial RNA modification (12)
